Organism: Homo sapiens
Source: Rat Genome Database Pathway Ontology annotations
Evidence codes: ISO sequence orthology

Genes annotated directly (10):
- KCND2 (potassium voltage-gated channel subfamily D member 2): ISO PMID:16141270
- GRIN2B (glutamate ionotropic receptor NMDA type subunit 2B): ISO PMID:16477151
- GRIN2A (glutamate ionotropic receptor NMDA type subunit 2A): ISO PMID:16477151
- DRD4 (dopamine receptor D4): ISO PMID:17314300
- KCND1 (potassium voltage-gated channel subfamily D member 1): ISO PMID:16141270
- GRIN3B (glutamate ionotropic receptor NMDA type subunit 3B): ISO PMID:11823786
- GRIN1 (glutamate ionotropic receptor NMDA type subunit 1): ISO PMID:16477151
- GRIN3A (glutamate ionotropic receptor NMDA type subunit 3A): ISO PMID:16477151
- DRD2 (dopamine receptor D2): ISO PMID:17314300
- KCND3 (potassium voltage-gated channel subfamily D member 3): ISO PMID:16141270

Further genes annotated to more specific terms (180):
PLA2G2E, PPP3CA, HOMER2, BRAF, GNG10, GRIA2, GNB4, GNG13, RYR1, GNAQ, PLA2G2A, CRH, ADCY9, ITPR3, GRIN2C, PPP1CC, GNA13, SLC38A2, HOMER3, ADCY4, PPP1R12A, RAF1, DLGAP1, CALM3, GNAZ,
ADCY8, GRIK1, SLC1A6, PPP1R1A, RPS6KA3, PRKCG, PPP3CC, ADCY3, NRAS, GNG3, MAP2K2, PPP1CB, PLA2G12A, PPP2R1B, RAPGEF3, ADCY5, CALML6, HRAS, GRM6, PLA2G12B, RPS6KA6, GRK2, PLCB1, GRIA3, GLS2,
PLA2G3, KCNJ3, GRM2, SLC1A1, SLC17A8, PPP1CA, SLC17A7, CAMK2G, CACNA1C, PPP3CB, GNAI2, ITPR1, GNG11, CREBBP, PLCB3, GRID2, PRKX, MAPK3, MAP2K1, CALML5, ARAF, SLC1A7, GNG5, SLC1A2, GNAI3,
GLS, KRAS, ITPR2, PRKG2, GNA12, HOMER1, CRHR1, GNAO1, GUCY1A1, GRIA1, GNAI1, LYN, PPP3R2, SHANK3, GUCY1A2, GRM8, PPP3R1, RPS6KA2, CAMK4, PRKCB, GSK3B, SHANK1, CAMK2A, PLD2, PLA2G1B,
CALM1, RAP1A, GNG4, GNG2, SLC1A3, IGF1R, CHP2, PLCB4, SHANK2, CACNA1D, ADCY7, GUCY1B1, GRM7, PPP2CB, SLC17A6, GRM1, LNPEP, CALM2, GNA11, AGT, IGF1, GRK3, SLC38A3, GRIK4, PLA2G2D,
PLA2G4B, GNAS, CACNA1A, GNB3, PLA2G10, GLUL, GNGT1, GRM4, PRKG1, CALML3, PLCB2, CAMK2B, GRM3, GRIK3, GNG8, GNB5, TRPC1, PRKACB, PRKACA, PPP2CA, ATF4, GRIN2D, NOS1, MAPK1, EGR1,
GRIK2, PRKCA, ADCY2, GRIK5, RPS6KA1, GNB1, GNGT2, GNG12, PTK2, PPP2R1A, PLA2G6, ADCY6, GNG7, SLC38A1, RAP1B, ADCY1, GRIA4, PLA2G5, GNB2, CAMK2D, JMJD7-PLA2G4B, PLA2G2C, PRKACG, DLG4, EP300,
GRM5, PLA2G4A, PLD1, PLA2G2F, PLA2G4E

Pathway: excitatory synaptic transmission pathway
Synaptic transmission, or neurotransmission is the pathway of neuron-to-neuron signaling via the chemical synapse and mediated by neurotransmitters. Their effect can be excitatory or inhibitory and many neurotransmitters can exert either effect. The major excitatory neurotransmitter is the amino acid glutamate.
Identifier: PW:0000455
Parent terms: is a neuron-to-neuron signaling pathway via the chemical synapse
Child terms with annotated genes: long term potentiation (77); long term depression (71); glutamate signaling pathway (125)
